Phenotype: increased colon adenoma incidence
Species: Rattus norvegicus
Database: Rat Genome Database, Mammalian Phenotype annotations
Description: greater than the expected number of a benign epithelial neoplasm with a glandular organization arising in the colon, occurring in a specific population in a given time period
Identifier: MP:0002044
Synonyms: increased colonic adenoma incidence; increased colonic adenomata incidence
Parent terms: is a increased intestinal adenoma incidence; is a increased colon tumor incidence

Genes whose perturbation gives this phenotype (1):
- Apc (APC regulator of WNT signaling pathway): PMID:17360473
